# transcription factor TFIIF complex

Organism: Aspergillus nidulans FGSC A4
Source: Gene Ontology annotations
Aspect: cellular component
Evidence codes: IBA biological aspect of ancestor; IEA electronic annotation

A general transcription initiation factor which in humans consists of a heterodimer of an alpha and a beta subunit. Helps recruit RNA polymerase II to the initiation complex and promotes translation elongation.

Genes annotated directly (2):
- ANIA_00083 (TATA-binding protein-associated factor taf30): part of, IBA; IEA
- ANIA_01538 (transcription factor IIF subunit TFG2): part of, IBA; IEA

Identifier: GO:0005674
Parent terms: is a RNA polymerase II transcription regulator complex; part of RNA polymerase II, holoenzyme
